Organism: Homo sapiens
Source: Enrichr library Azimuth 2023
Set type: marker genes of a cell type
Resource: https://azimuth.hubmapconsortium.org/

Genes (9):
- ACP5 (acid phosphatase 5, tartrate resistant)
- TYROBP (transmembrane immune signaling adaptor TYROBP)
- EMP3 (epithelial membrane protein 3 (MAM blood group))
- LGALS1 (galectin 1)
- LAPTM5 (lysosomal protein transmembrane 5)
- CTSL (cathepsin L)
- AIF1 (allograft inflammatory factor 1)
- FCER1G (Fc epsilon receptor Ig)
- CD68 (CD68 molecule)

Gene set: Lung V2 (HLCA)-ann Finest level-Monocyte Derived Mφ
